hyperlysinemia
Xenopus laevis, Alliance of Genome Resources disease annotations

An amino acid metabolic disorder that involves an abnormal increase of lysine in the blood.

Identifier: DOID:9274
Synonyms: AASS-related disorder; familial hyperlysinemia; familial hyperlysinemias; hyperlysinemias; hyperlysinemia type I; Hyperlysinuria With Hyperammonemia
Parent terms: is a Metabolic Brain Diseases, Inborn; is a amino acid metabolic disorder
Evidence codes: IEA electronic annotation

Associated genes (2):
- aass.S (aminoadipate-semialdehyde synthase S homeolog): implicated via orthology, IEA based on AASS (Hsa)
- aass.L (aminoadipate-semialdehyde synthase L homeolog): implicated via orthology, IEA based on AASS (Hsa)
